NEUROD6 (neuronal differentiation 6)
Homo sapiens, ChEA3 tissue library, colon

Content: genes co-expressed with the factor in samples of this tissue

Co-expressed genes (300):
RP11-440D17.2, AGGF1P4, OR11H3P, CUX2P1, HSPD1P15, RP11-447G11.1, REXO1L9P, RBM11P1, IFNA7, RPS3AP42, RP1-92C4.1, RP11-373A6.1, MTND6P10, KRTAP10-9, OR6P1, GPRASP3P1, FAM231A, OR4C7P, TMT1AP1, OR51G1, KLF8P1, RP11-756P10.7, SEPHS2P1, RP11-578F21.4, USP9YP15,
OR52E1, RP11-443B9.1, SPATA31A3, KB-1410C5.1, UBFD1P1, TAF9BP2, RP1-153P14.3, C2orf69P4, RP11-707M1.9, CTD-2028E8.1, MTATP6P17, RP11-698E18.1, RP11-249L12.1, RP11-524L6.4, RP11-505K1.1, GCNT1P5, MTND1P16, DDX10P2, CTD-2353N24.1, RP11-15E1.4, RP11-310K10.1, SUCLA2P2, OR3A5P, OR5B10P, OR5J2,
WBP1LP5, HNRNPA3P13, OR4K4P, UBE2HP1, RP11-321E2.9, SPATA31D1, OR7E8P, RP11-552E4.2, USP17L12, BMI1P1, MTCYBP13, MTCO2P31, TEX13B, RP11-321E2.7, TRIM42, GPR139, RP6-43L17.1, OR7E89P, RP11-104H15.12, OR6C4, CICP8, MC2R, CSF2RA, RP6-60B16.1, PPP1R26P5,
AC005255.6, AC006548.26, RP1-66C13.4, MAS1LP2, SPATA31D3, OR1S2, AC063979.1, IGHVIII-20-2, AC003958.6, RP11-674I16.1, MTCO1P1, RP11-577N1.2, ERVW-2, AC008746.9, ST6GALNAC2P1, MTCO3P35, MFRP, OR5D16, FKBP4P8, MTCO1P48, MEPE, MTND4P22, IL9RP2, RPL5P21, OR10D3,
RP11-1109M24.13, OR2T34, KRTAP10-5, MARK2P10, AF146191.8, AC009299.4, BPIFB6, RP4-673D20.5, HMGB3P11, CDY18P, VN1R46P, DNAJB8, SIGLEC29P, AC026369.1, E2F4P1, LRRC53, CRIPTOP6, HMGB3P9, GS1-600G8.4, OR4A41P, TP53TG3HP, CTB-49A3.1, PRDX4P1, HTR1DP1, OR2N1P,
RP11-377H23.1, OR6C7P, KRT127P, OR5A1, VSX2, PRR21, RP11-560L11.1, OR3B1P, AC073135.4, KRTAP27-1, SDR42E1P5, OR4A43P, IL36B, CTB-14A14.1, OR52E4, IL22, KLK2, CYP2A7P1, GS1-388B5.1, AL137860.1, RP11-1396O13.22, CHIA, MTCO1P9, VN1R79P, GARIN3,
RP11-504E21.1, OR2M1P, EDDM3DP, SNX19P1, RP11-535I24.2, GSG1L, DNM1P31, NANOS2, OR7E105P, KRTAP4-11, BRWD1P3, PKNOX2, OR2B4P, NOTCH2P1, RP11-191A15.1, SP7, POM121L12, OSBPL9P2, RPL31P60, REXO1L1P, ZNF302, NANOGP4, OR13G1, RP11-98J23.1, RP11-448N3.1,
USP17L9P, SPATA31A6, KCTD9P3, OR2T7, UPF3AP1, GMFB, RP11-208P4.1, OR7E93P, EMX2, RP5-926E3.1, ELOCP32, AF003529.2, SPEM1, SRGAP2B, MTCYBP23, NUCLEOLINP2, USP17L5, TULP3P1, IL18BP, CYP2F1, DAW1, TAS2R39, OR11I1P, KRTAP10-1, OR6C74,
RP11-460E7.8, RP11-432M8.9, EIF4E1B, C4orf36, CD24P2, SPATA31E3P, RP11-126O22.3, RP1-232L22__A.1, KRTAP3-3, USP17L27, USP17L28, USP17L29, USP17L30, PRAMEF18, DDI1, TEX47, PSMD8P1, GAPDHP47, OR7A1P, RP11-478H13.4, HERC2P5, MUC16, USP17L21, OR7E31P, CADM1,
AC107083.1, OR2M7, YWHABP1, USP17L6P, HERC2P8, KCNJ2, RP11-296O14.2, FAM180B, RP11-86K22.1, RP11-536C10.21, OR4D8P, TMEM106A, CDHR4, RP11-632K20.6, C10orf53, OR1E1, OR8G7P, GU182343.1, AC008565.1, CASR, OR4C15, USP17L19, RP11-18M17.1, RP11-132E11.4, RP11-392L5.2,
IGLV8-61, OR5W2, MTND6P17, OR2AK2, KLLN, RP11-1360M22.2, RP11-157J24.1, BTN3A2, SRRM4, GCM1, GS1-383H3.6, RP11-793H4.1, CPEB1, PRR30, RP11-321E2.8, IL10, RP11-552E4.3, ATG7, LIPN, RP1-43O17.2, OR7G2, SPC25, IGLV3-24, OR51C1, LTV1P1,
RP11-521C20.1, RP11-549A6.1, OR4F13P, FAM90A24, RP11-510P12.1, CTD-3116E22.6, FLJ42102, TXNDC8, GOLGA8T, AXL, OR10Z1, DPPA4, ABC7-42418200C9.1, PHACTR1, SLITRK2, MTND6P16, MAS1, IGHVII-30-43, OR10J4, KCNJ3, AC009506.2, EIF4HP1, RPL12P5, WBP1LP7, RP11-536C10.11
